GO term: Ric1-Rgp1 guanyl-nucleotide exchange factor complex
Species: Candida albicans SC5314
Database: Gene Ontology annotations
Description: A protein complex that acts as a nucleotide exchange factor for the GTPase Ypt6p, and is required for fusion of endosome-derived vesicles with the Golgi.
Identifier: GO:0034066
Parent terms: is a guanyl-nucleotide exchange factor complex; part of Golgi apparatus
Aspect: cellular component
Evidence codes: IBA biological aspect of ancestor

Genes annotated directly (2):
- RIC1 (Ric1p): part of, IBA
- CAALFM_C203340WA (uncharacterized protein): part of, IBA
